sodium ion binding
Escherichia coli K-12, Gene Ontology annotations

Binding to a sodium ion (Na+).

Identifier: GO:0031402
Synonyms: Na+ ion binding
Parent terms: is a alkali metal ion binding
Aspect: molecular function
Evidence codes: IDA direct assay; IEA electronic annotation

Genes annotated directly (3):
- mltB (membrane-bound lytic murein transglycosylase B): enables, IDA PMID:10570954
- putP (proline:Na(+) symporter): enables, IEA
- tcdA (tRNA threonylcarbamoyladenosine dehydratase): enables, IDA PMID:25897750
